Organism: Homo sapiens
Source: Harmonizome dataset GO Biological Process Annotations 2023
Set type: biological process
Association: gene-biological process associations from curated gene annotations
Measurement: association by literature curation

Genes (16):
ADIPOQ, C1QTNF12, C1QTNF3, CLK2, CRY1, EP300, ERFE, GCK, INS, KAT2A, MST1, MTCL2, PGPEP1, SIK1, SIRT6, USP7

Gene set: negative regulation of gluconeogenesis
Any process that stops, prevents, or reduces the frequency, rate or extent of gluconeogenesis. (Gene Ontology, GO_0045721)
Link: http://amigo.geneontology.org/amigo/term/GO_0045721
